Organism: Caenorhabditis elegans
Source: Alliance of Genome Resources curated wild-type expression

Genes expressed here (3):
- egl-18 (Putative transcription factor egl-18): (Nematoda Life Stage, in situ reporter) PMID:11532911
- elt-6 (Transcription factor elt-6): (Nematoda Life Stage, in situ reporter) PMID:11532911
- hlh-1 (Myoblast determination protein 1 homolog): (Nematoda Life Stage, immunohistochemistry) PMID:2175254

Structure: MSpapppaa
Embryonic cell of pedigree MSpapppaa
Identifier: WBbt:0006354
Parent terms: is a body wall muscle cell from MS lineage; is a embryonic cell; is a VMR
